Pathway: Thyrotropin-releasing hormone receptor signaling pathway
Species: Rattus norvegicus
Database: PANTHER Pathway, Enrichment Map gene sets
Identifier: P04394
Note: members projected from human orthologs

Genes (54):
- Cacna1a (calcium voltage-gated channel subunit alpha1 A)
- Cacna1b (calcium voltage-gated channel subunit alpha1 B)
- Cacna1e (calcium voltage-gated channel subunit alpha1 E)
- Cacnb1 (calcium voltage-gated channel auxiliary subunit beta 1)
- Cacnb2 (calcium voltage-gated channel auxiliary subunit beta 2)
- Cacnb3 (calcium voltage-gated channel auxiliary subunit beta 3)
- Cacnb4 (calcium voltage-gated channel auxiliary subunit beta 4)
- Cga (glycoprotein hormones, alpha polypeptide)
- Gna11 (G protein subunit alpha 11)
- Gna14 (G protein subunit alpha 14)
- Gnaq (G protein subunit alpha q)
- Gnb1 (G protein subunit beta 1)
- Gnb2 (G protein subunit beta 2)
- Gnb3 (G protein subunit beta 3)
- Gnb4 (G protein subunit beta 4)
- Gnb5 (G protein subunit beta 5)
- Gng10 (G protein subunit gamma 10)
- Gng12 (G protein subunit gamma 12)
- Gng3 (G protein subunit gamma 3)
- Gng5 (G protein subunit gamma 5)
- Gng7 (G protein subunit gamma 7)
- Gng8 (G protein subunit gamma 8)
- Gngt2 (G protein subunit gamma transducin 2)
- Plcb1 (phospholipase C beta 1)
- Plcb2 (phospholipase C, beta 2)
- Plcb3 (phospholipase C beta 3)
- Plcb4 (phospholipase C, beta 4)
- Plcd1 (phospholipase C, delta 1)
- Plcd4 (phospholipase C, delta 4)
- Plce1 (phospholipase C, epsilon 1)
- Plcg1 (phospholipase C, gamma 1)
- Plcg2 (phospholipase C, gamma 2)
- Plcl1 (phospholipase C-like 1)
- Plcz1 (phospholipase C, zeta 1)
- Prkca (protein kinase C, alpha)
- Prkcb (protein kinase C, beta)
- Prkcd (protein kinase C, delta)
- Prkce (protein kinase C, epsilon)
- Prkcg (protein kinase C, gamma)
- Prkch (protein kinase C, eta)
- Prkci (protein kinase C, iota)
- Prkcq (protein kinase C, theta)
- Prkcz (protein kinase C, zeta)
- Snap23 (synaptosome associated protein 23)
- Snap25 (synaptosome associated protein 25)
- Snap29 (synaptosome associated protein 29)
- Stx3 (syntaxin 3)
- Trh (thyrotropin releasing hormone)
- Trhr (thyrotropin releasing hormone receptor)
- Tshb (thyroid stimulating hormone subunit beta)
- Vamp1 (vesicle-associated membrane protein 1)
- Vamp2 (vesicle-associated membrane protein 2)
- Vamp3 (vesicle-associated membrane protein 3)
- Vamp8 (vesicle-associated membrane protein 8)
